Leber congenital amaurosis 4
Rattus norvegicus, Alliance of Genome Resources disease annotations

A Leber congenital amaurosis that is characterized by a relatively severe phenotype, with maculopathy and marked bone-spicule pigmentary retinopathy in most and keratoconus and cataract in a large subset and that has material basis in mutation in the AIPL1 gene on chromosome 17p13.

Identifier: DOID:0110332
Synonyms: amaurosis congenita of Leber, 4; LCA4; Leber congenital amaurosis, type 4
Parent terms: is a autosomal recessive disease; is a Leber congenital amaurosis
Evidence codes: IEA electronic annotation

Associated genes (1):
- Aipl1 (AIP like 1 HSP90 co-chaperone): implicated via orthology, IEA based on AIPL1 (Hsa), Aipl1 (Mmu)
